Organism: Bos taurus
Source: Gene Ontology annotations
Aspect: biological process
Evidence codes: IEA electronic annotation

Genes annotated directly: involved in, IEA (4):
- DLG5 (discs large MAGUK scaffold protein 5)
- FOXO6 (forkhead box O6)
- C1H21orf91 (chromosome 1 C21orf91 homolog)
- CAMK1 (calcium/calmodulin dependent protein kinase I)

Further genes annotated to more specific terms (7):
CAMK2B, RELN, CAPRIN2, PAFAH1B1, CAPRIN1, DHX36, CUX2

GO term: positive regulation of dendritic spine development
Any process that increases the rate, frequency, or extent of dendritic spine development, the process whose specific outcome is the progression of the dendritic spine over time, from its formation to the mature structure.
Identifier: GO:0060999
Parent terms: is a positive regulation of developmental process; is a regulation of dendritic spine development
Regulates: positively regulates dendritic spine development
Child terms with annotated genes: positive regulation of dendritic spine morphogenesis (7)
